Organism: Homo sapiens
Source: Enrichr library BioPlex 2017
Set type: proteins that physically interact with the named protein or belong to its complex
Resource: http://bioplex.hms.harvard.edu/

Genes (20):
MAPK6, USP16, MAP7D2, DRC2, PDGFD, NCOA4, CDR2, ZNF669, DNAJC7, APBB1, FBXL5, PRIMPOL, DBNL, LGALS3BP, ZNF286A, TSLIG3A, HSDL2, SPZ1, PSMC2, CCDC136

Gene list: NEURL4
